hsa-miR-4523
Homo sapiens, DIANA-TarBase v9

Targets supported by HITS-CLIP (3):
- HSPA12A (heat shock protein family A (Hsp70) member 12A)
- MAPK8IP2 (mitogen-activated protein kinase 8 interacting protein 2)
- RBM4 (RNA binding motif protein 4)
